Organism: Xenopus laevis
Source: Gene Ontology annotations
Aspect: biological process
Evidence codes: IEA electronic annotation

Genes annotated directly (3):
- alkbh2.L (alkB homolog 2, alpha-ketoglutarate-dependent dioxygenase L homeolog): acts upstream of or within, IEA
- alkbh3.L (alkB homolog 3, alpha-ketoglutarate-dependent dioxygenase L homeolog): acts upstream of or within, IEA
- fto.L (FTO alpha-ketoglutarate dependent dioxygenase L homeolog): acts upstream of or within, IEA

GO term: DNA alkylation repair
The repair of alkylation damage in DNA, e.g. the removal of a non-physiological alkyl group from a nucleobase. This is usually mediated by DNA alkyltransferases.
Identifier: GO:0006307
Parent terms: is a DNA repair
